# brachydactyly type B2

Organism: Xenopus tropicalis
Source: Alliance of Genome Resources disease annotations
Evidence codes: IEA electronic annotation

A brachydactyly characterized by hypoplasia/aplasia of distal phalanges, distal symphalangism, fusion of carpal/tarsal bones, and partial cutaneous syndactyly that has material basis in mutations in the NOG gene on chromosome 17q22.

Associated genes (1):
- nog (noggin): implicated via orthology, IEA based on NOG (Hsa)

Identifier: DOID:0110975
Synonyms: BDB2
Parent terms: is a brachydactyly; is a genetic disease
